Organism: Escherichia coli K-12 MG1655
Source: iModulonDB, dataset precise815
Method: independent component analysis of an RNA expression compendium
Expression variance explained: 0.02%

Member genes:
- yahH (b0322): putative uncharacterized protein YahH
- iraP (b0382): anti-adaptor protein for sigma(S) stabilization [Translation, ribosomal structure and biogenesis]
- phoA (b0383): alkaline phosphatase [Inorganic ion transport and metabolism]
- ydcI (b1422): putative DNA-binding transcriptional repressor YdcI [Transcription]
- gltP (b4077): glutamate/aspartate : H(+) symporter GltP [Energy production and conversion]

iModulon: ydcI KO iModulon
Category: Redox Stress
